Organism: Mus musculus
Source: Gene Ontology annotations
Aspect: biological process
Evidence codes: IBA biological aspect of ancestor; IEA electronic annotation; ISO sequence orthology

Genes annotated directly (2):
- Nt5m (5',3'-nucleotidase, mitochondrial): involved in, IBA
- Nt5c (5',3'-nucleotidase, cytosolic): involved in, IBA; IEA; ISO

Further genes annotated to more specific terms (10):
Dctpp1, Nt5c3, Dut, Upp2, Upp1, Dpys, Tymp, Cda, Upb1, Dpyd

GO term: pyrimidine deoxyribonucleotide catabolic process
The chemical reactions and pathways resulting in the breakdown of a pyrimidine deoxyribonucleotide, a compound consisting of nucleoside (a pyrimidine base linked to a deoxyribose sugar) esterified with a phosphate group at either the 3' or 5'-hydroxyl group of the sugar.
Identifier: GO:0009223
Synonyms: pyrimidine deoxyribonucleotide breakdown; pyrimidine deoxyribonucleotide catabolism; pyrimidine deoxyribonucleotide degradation
Parent terms: is a pyrimidine nucleotide catabolic process; is a pyrimidine deoxyribonucleotide metabolic process; is a deoxyribose phosphate catabolic process
Child terms with annotated genes: dCMP catabolic process (8); dCTP catabolic process (1); dTMP catabolic process (9); dUMP catabolic process (8); dUTP catabolic process (1)
